Epicardial cells, Heart
Homo sapiens, singleCellBase

Papers: Single-Cell Transcriptomic Analysis of Cardiac Differentiation from Human PSCs Reveals HOPX-Dependent Cardiomyocyte Maturation | TFPa/HADHA is required for fatty acid beta-oxidation and cardiolipin re-modeling in human cardiomyocytes | A Spatiotemporal Organ-Wide Gene Expression and Cell Atlas of the Developing Human Heart
Tissue: Heart

Markers, PMID 30290179 (1):
WT1

Markers, PMID 31604922 (2):
WT1 TBX19

Markers, PMID 31835037 (4):
- ALDH1A2 (aldehyde dehydrogenase 1 family member A2)
- TBX18 (T-box transcription factor 18)
- LRP2 (LDL receptor related protein 2)
- ITLN1 (intelectin 1)

Markers, PMID 31835037 (36):
KRT8, EZR, SFRP2, S100A10, BCAM, SPINT2, CCN2, RDH10, WNT2B, NHERF1, TBX18, SULF1, PLLP, MGP, KRT19, ECRG4, RARRES2, TM4SF1, RS1, SCG5, IGFBP5, REC8, SFRP5, SBSPON, FABP5,
KRT18, TNNT1, UPK3B, LGALS3BP, CXCL14, LY6H, CCDC80, BCHE, CXADR, ITLN1, ALDH1A2
